Organism: Homo sapiens
Source: Rat Genome Database disease ontology annotations
Evidence codes: EXP inferred from experiment; IAGP association of genotype and phenotype; ISS sequence or structural similarity

Genes annotated directly (4):
- UNG (uracil DNA glycosylase): EXP from CTD PMID:2106500
- NSMCE2 (NSE2 SUMO ligase component of SMC5/6 complex): ISS from MouseDO
- BLM (BLM RecQ like helicase): EXP from CTD PMID:21440839; IAGP from ClinVar; IAGP from OMIM; 35 more
- LIG1 (DNA ligase 1): IAGP from ClinVar PMID:17576681

Disease: Bloom syndrome
A syndrome characterized by sun sensitivity, short stature, predisposition to the development of cancer and genomic instability.
Identifier: DOID:2717
Synonyms: BLM; BLM-RELATED CONDITION; Bloom's syndrome; Bloom-Torre-Machacek syndrome; BLS; BS
Parent terms: is a autosomal recessive disease; is a DNA Repair-Deficiency Disorders; is a Microcephaly, Growth Restriction, and Increased Sister Chromatid Exchange
